Gene set: C-REACTIVE PROTEIN LEVELS OR TRIGLYCERIDE LEVELS (PLEIOTROPY)
Species: Homo sapiens
Database: Enrichr library GWAS Catalog 2025
Set type: genes mapped to variants associated with a trait
Resource: https://www.ebi.ac.uk/gwas

Genes (22):
- MC4R (melanocortin 4 receptor)
- CRP (C-reactive protein)
- PABPC4 (poly(A) binding protein cytoplasmic 4)
- CETP (cholesteryl ester transfer protein)
- BMAL1 (basic helix-loop-helix ARNT like 1)
- CTSB (cathepsin B)
- SUGP1 (SURP and G-patch domain containing 1)
- LPL (lipoprotein lipase)
- PLA2G6 (phospholipase A2 group VI)
- GCKR (glucokinase regulator)
- ZNF335 (zinc finger protein 335)
- LEPR (leptin receptor)
- PPP1R3B (protein phosphatase 1 regulatory subunit 3B)
- IL38 (interleukin 38)
- ADAR (adenosine deaminase RNA specific)
- PLTP (phospholipid transfer protein)
- CABP1 (calcium binding protein 1)
- HPN (hepsin)
- FADS1 (fatty acid desaturase 1)
- HLA-C (major histocompatibility complex, class I, C)
- MSL2 (MSL complex subunit 2)
- APOC1 (apolipoprotein C1)
